Organism: Homo sapiens
Source: GenCC gene-disease validity submissions

Genes (1):
- GBF1 (golgi brefeldin A resistant guanine nucleotide exchange factor 1): strong (autosomal dominant, Franklin by Genoox) PMID:32937143

Disease: axonal neuropathy
Identifier: MONDO:0004183
